Organism: Homo sapiens
Source: Enrichr library PFOCR Pathways 2023
Set type: genes read from a pathway figure of a published paper
Resource: https://pfocr.wikipathways.org/

Genes (12):
- ATP13A2 (ATPase cation transporting 13A2)
- BAG1 (BAG cochaperone 1)
- BAG2 (BAG cochaperone 2)
- BAG5 (BAG cochaperone 5)
- CDC37 (cell division cycle 37, HSP90 cochaperone)
- DNAJC6 (DnaJ heat shock protein family (Hsp40) member C6)
- GBA1 (glucosylceramidase beta 1)
- HSPA9 (heat shock protein family A (Hsp70) member 9)
- LRRK2 (leucine rich repeat kinase 2)
- PINK1 (PTEN induced kinase 1)
- TRAP1 (TNF receptor associated protein 1)
- VPS35 (VPS35 retromer complex component)

Gene list: PMC7349525 F3
Study: PMC7349525
